Organism: Macaca mulatta
Source: Gene Ontology annotations
Aspect: cellular component
Evidence codes: IBA biological aspect of ancestor; IEA electronic annotation; ISS sequence or structural similarity

Genes annotated directly (9):
- CEP43 (centrosomal protein 43): located in, IEA | part of, IEA
- AHI1 (Abelson helper integration site 1): located in, IEA; ISS
- CEP78 (centrosomal protein 78): located in, IEA | is active in, IEA
- TOP2A (DNA topoisomerase II alpha): colocalizes with, IEA
- DZIP1L (DAZ interacting zinc finger protein 1 like): located in, IEA | colocalizes with, IEA
- CEP112 (centrosomal protein 112): is active in, IEA
- DZIP1 (DAZ interacting zinc finger protein 1): located in, IEA | colocalizes with, IEA
- GLE1 (GLE1 RNA export mediator): part of, IEA
- ALMS1 (ALMS1 centrosome and basal body associated protein): is active in, IBA | colocalizes with, IEA

Genes annotated directly: is active in, IBA (9):
A0A5F8ANS3 AGBL3 C9H10orf90 CCDC57 CEP170B CEP250 CROCC2 FBXW8 LOC718515

Genes annotated directly: located in, IEA (86):
A0A1D5QH92, AKNA, ATXN10, BBS4, BEND5, CAPG, CCDC102B, CCDC120, CCDC146, CCDC15, CCDC88A, CCNF, CEP104, CEP120, CEP131, CEP152, CEP162, CEP20, CEP290, CEP350, CEP41, CEP44, CEP55, CEP85, CETN3,
CFAP20, CFAP221, CIBAR1, CIBAR2, DCTN1, DNAH9, DNM2, DNM3, DYNC2I2, ENKD1, FAM161A, FTCD, HERC2, HTT, IFT140, IFT20, IFT43, INTU, KIF24, KIF2A, KIF3A, LOC712294, LOC720054, LRRC45, LRRCC1,
MAGI2, MAPK15, MICALL1, MKS1, NEURL4, NPHP4, NUBP2, ODAD3, ODF2, ODF2L, OFD1, PARP3, PCM1, PCNT, PLA2G3, PLK1, PLK4, POC5, RAB11A, RAB34, ROCK1, RP2, SFI1, SIRT2, SMO,
SSNA1, STIL, TEDC1, TEDC2, TEKT2, TOPORS, TSGA10, TSSK2, TTBK2, TUBD1, TUBGCP3

Genes annotated directly: located in, IEA | is active in, IBA (14):
- AGBL2 (AGBL carboxypeptidase 2)
- CEP164 (centrosomal protein 164)
- CEP19 (centrosomal protein 19)
- C2CD3
- CEP170 (centrosomal protein 170)
- CNTLN (centlein)
- CCDC92 (coiled-coil domain containing 92)
- ARMC9 (armadillo repeat containing 9)
- SDCCAG8 (SHH signaling and ciliogenesis regulator SDCCAG8)
- CEP135 (centrosomal protein 135)
- CETN2 (centrin 2)
- CCHCR1 (coiled-coil alpha-helical rod protein 1)
- CCP110 (centriolar coiled-coil protein 110)
- PLK2 (polo like kinase 2)

Genes annotated directly: is active in, IBA | located in, IEA (33):
CCDC68, CCSAP, CEP128, CEP192, CEP295, CEP63, CEP76, CEP83, CEP89, CEP97, CETN1, CNTROB, CPAP, CPLANE2, CROCC, FBF1, HYLS1, IFT52, IFT88, MPHOSPH9, NEDD1, NIN, POC1A, POC1B, PPP1R35,
RTTN, SASS6, SAXO1, SAXO6, SCLT1, SPICE1, STARD9, TSKS

GO term: centriole
A cellular organelle, found close to the nucleus in many eukaryotic cells, consisting of a small cylinder with microtubular walls, 300-500 nm long and 150-250 nm in diameter. It contains nine short, parallel, peripheral microtubular fibrils, each fibril consisting of one complete microtubule fused to two incomplete microtubules. Cells usually have two centrioles, lying at right angles to each other. At division, each pair of centrioles generates another pair and the twin pairs form the pole of the mitotic spindle.
Identifier: GO:0005814
Parent terms: is a intracellular membraneless organelle; part of microtubule organizing center
